Factor: UBTF (upstream binding transcription factor) (part 5 of 5)
Species: Homo sapiens
Database: GTRD 20.06
Method: at least one ChIP-seq meta-cluster of the factor in the promoter, -1000 to +100 bp from the transcription start site

Bound genes, continued:
ENSG00000259316, THAP9-AS1, TRIM47, AL158835.2, FGFR1OP2, CD2AP, TAF1D, ATG4B, GSS, EMC1-AS1, GRB14, IMP3, ITGB3BP, AC005229.4, KCNS1, B3GALNT2, POLR2G, TRMT10B, GGTA1, RIPOR2, PIGP, RUSC1-AS1, MBOAT7, DTWD2, AGA,
GPS2, ACAA1, ANKRD49, ENSG00000224680, PSMD1, ENSG00000239455, IL12A-AS1, MYO18A, SFT2D2, DLG2, ENSG00000256030, TMCO4, KAT2B, COA3, SNORD94, AC048341.2, LINC02609, CDK19, DRAXIN, ENSG00000251151, ARHGAP6, MBD6, Z98752.4, LINC01686, TMEM167A,
ENSG00000246263, ENSG00000267228, KANSL3, IL5, INTS2, NFYB, ENSG00000226856, TMEM39A, RPL10, ZNF565, LOC100128362, ZNF843, ALDH16A1, CTR9, DGKE, CDKN2A, CINP, ACVR1B, UNC119, KBTBD6, SLF1, CCNA1, SUGT1P4-STRA6LP-CCDC180, MMADHC, AC008572.1,
PSMD2, WARS1, MRPL1, TRMT2A, LINC01089, FYN, FBXO3, ENSG00000236333, TRERF1, PXMP4, PKNOX2-AS1, PCGF1, PHLDB3, ENSG00000272647, STK11, CDH23, DCAF16, SNF8, TMEM30A-DT, NME1-NME2, ENSG00000214347, PGF, THAP6, SATB2, DPP4,
JOSD2, PPP4C, KTN1, VSIR, FUS, TAFAZZIN, PCCB, ZNF557, SNORD105B, COA6, LETMD1, SIX2, DAPK3, C8orf90, INTS15, ARFGAP2, LCN10, DGUOK, MED22, KCTD17, PPP1R3D, ZC3H12A, DNPEP, ZNF593, TRNT1,
TAP1, SGSH, STX18-AS1, FOXO1, PCDHGA7, ZNF480, CYB5D1, NDUFA5, DTX1, LHX9, BPHL, CDK11A, TEAD4, PIDD1, RPL11, BCDIN3D, AC023310.4, PRKG1, SEMA6A, RCE1, ENSG00000254114, ELF2, SLC27A6, CBFB, RCAN2,
CACTIN, QPCT, LINC01134, ZNF785, EFNA5, LTBR, LYPLAL1, ENSG00000279369, B9D1, TUT1, AC011466.1, CMYA5, WSCD2, SLBP, UBE2S, DCP2, TADA1, USP42, STIM2, RBM33-DT, PTPRD-DT, AP003306.2, C8orf88, CETN3, ENSG00000259522,
ALKBH3, LRRC8E, NFIA, ENSG00000227959, AP2B1, ZCCHC24, MIR5691, DNER, MINDY2, VCP, PPP4R3B-DT, C1QL3, ENSG00000231711, ENSG00000283515, GFPT2, LOH12CR2, SOWAHA, UBE2Q2, HOXD8, GARS1, JARID2, MRPL21, ABHD13, ENSG00000260735, SIK3,
CARD8, HAS3, PTGER2, VPS36, ENSG00000282199, CTBP2, LRRC14, RAB30, ALG1L9P, MRPL17, SPRY2, CDKL2, AL671710.1, FOXN2, PHF6, TBC1D22B, SMAD6, LUARIS, LMNA, ENSG00000245322, ENSG00000179277, MIR100HG, ZBTB12, SCRIB, ZDHHC5,
ZNF561, SRA1, FNDC5, KCTD11, RNA5SP155, AK5, HMGN4, MED4, CD81-AS1, DDIAS, OTUB1, CSNK1E, LINC02716, FBXO27, ATF7IP2, ENSG00000232504, LINC02688, TRAPPC14, COL8A1, CENPF, FBXO34, KMT5C, DFFB, GLA, WDR45B,
ENSG00000283321, PSMG4, AL365295.1, LACTB2, MGME1, FLRT3, NEK7, ZBTB2, HSPA9, PRR5L, RSF1, AC069185.1, TMEM183A, INPP5K, SPINT1-AS1, ATP10B, SEPTIN10, GLI2, LOC105379699, ORAI3, OR7E25P, ENSG00000232480, DEPDC1, MAP3K8, P3H2,
SERHL2, PGLS-DT, IP6K1, ACVR2B, KXD1, KAT14, AC106875.2, STXBP1, ENSG00000232412, KATNAL1, ARHGAP31-AS1, CRTC2, TUSC1, MRAS, AFF4-DT, ENSG00000226803, WDR75, KAT7, ANKZF1, FAM168B, KIAA1586, LOXL3, ZNF230, ELL, SPMIP4,
NECAB3, BCKDK, TTC8, LDAF1, ENSG00000237863, CAMK2B, LINC01315, ARL13B, PHLDA3, TRIM7, TSPAN6, DCLRE1B, NEK4, ERFE, PRPF39-DT, PPP1R16B, CCDC127, BSG, SDAD1P1, ENSG00000250938, EIF3I, TGFBI, BEND6, EXOC7, EIF4G2,
APMAP, ENSG00000171570, ADAMTS9, COPB1, ENSG00000267147, CUX1, B4GALT4, MT-ND3, ENSG00000254860, MAB21L3, DAG1, JAG1, DPP8, JOSD1, ENSG00000260874, XRCC5, LFNG, CAPZA1, TMED9, MTBP, ARAP1, ATP5MF, MED18, TDRKH, C8orf74,
BMP1, ENSG00000226355, SHISA6, ATN1, AADAT, BMERB1, ZNF84-DT, CLPX, AL157813.1, PDGFC, ENSG00000279601, HYCC1, ACOT7, STEAP1, C9, DNAJA3, DYNC1I1, RPAP2, ADRA1D, CAV2-DT, PTPRD, CDIPTOSP, CLP1, ALG3, SLC27A5,
PTENP1-AS, SEMA7A, H2BC18, AC011511.3, DRC5, LOC729732, IL15, ABCB9, RNF31, PVR, NOTCH2NLA, MIR9-3HG, ACSF2, AC093152.1, ENSG00000233639, RPL21P119, NGF, DNAI3, CCDC25, ENSG00000245910, CUL3, MIR4733, RETSAT, MAPK6-DT, MPHOSPH6,
BTBD10, AC011815.1, SULF1, MAGI2, PGGHG, C15orf40, TRPC6, ZBTB8A, GRHL3, C5orf24, RPL12, ANKK1, CEP95, CCDC144CP, AMBRA1, HINT2, SCGN, AC134349.1, CPEB1-AS1, HR, PRPF18, GPC1, ZNF775, VPS13D, SPTLC1,
ZSCAN16-AS1, ADCY9, FBXO48, EHD1, LANCL2, MTHFD2L, UNG, NID1, ENSG00000248278, AGBL5, AC005523.1, MRPL9, AC114956.3, CUL4A, PIK3CA, PLLP, DIRC3, COMMD3-BMI1, ACAD8, ENSG00000225920, MARCHF8, CAMK1D, ATAT1, SLC44A1, SF3B4,
NAXE, UBE2I, ZNF181, P4HA3, ARMH3, MIB2, DNASE1, LINC02018, SATB1, ABCC4, AL160411.1, LINC01275, AL355001.2, CCNL1, NKX2-2, C12orf60, GFI1B, ENSG00000233825, CDC20, THOC6, RWDD2B, TMEM175, CHAF1B, SLCO3A1, STAT2,
LHX6, LOC102723324, AC011445.2, SLC10A7, TAF13, PEG10, HOXA10, AL357054.4, PDE4C, ITPR1-DT, IMPDH2, ENSG00000271857, H2AZ1, DENND5A, CROCC, AP000879.2, COA4, AL135905.1, GLRB, PLEKHA8P1, ZBED1, AL049651.2, IMPA1, COX17, PPP2CB,
BAIAP2-DT, RSPH3, ENSG00000256966, POFUT3, RNF212, NBPF26, TMPRSS11B, LXN, MIR345, DECR2, MYOM2, TBC1D8-AS1, BFAR, RNF157, DPP9, INO80B, ZNF503-AS1, PRKD1, MIR3190, CKAP2-DT, CHRNA3, MT-TK, CAPS2, RSRC2, ENSG00000259171,
ESYT1, MIPEPP3, ENSG00000229107, ENSG00000280312, ENSG00000230500, NMT1, PRR14L, ENSG00000267827, TIPRL, FAHD2A, LOC124900372, ENSG00000272104, S100A10, ANKS6, AL132857.1, GPALPP1, SNHG1, OAT, ENSG00000224467, IGBP1, ATG16L2, VDAC1, PNP, RAD21-AS1, CGGBP1,
PPIP5K2, CTDSPL, ABHD5, RABGAP1L, CENPT, CREBBP, AL359397.1, ENSG00000221990, ABHD12, AC147067.1, NEAT1, PARPBP, SYS1-DBNDD2, ZNF740, AC084018.2, SNX8, ANKRD18B, ENSG00000282996, TMEM106B, STOML2, CD99P1, RBBP5, ENSG00000240875, CERS4, COQ3,
HERPUD1, RAB3IP-DT, TRIOBP, GID8, B4GALNT2, RDH10, FBXO4, CH25H, DYNLRB1, GATA6, UBALD1, SLC6A9, DOCK5, ANKLE2, VAMP7, CA11, ZNF507, TMEM14A, DUX4L26, AP1G1, ARHGEF10, RPAP3, PSMG2, VPS4B, ENSG00000228015,
ELOA, LDLR, SRD5A1, TMTC2, NELFCD, JMJD4, FAM3D, IQCN, TTYH2, RPL22, MIGA1, BORCS8, PMAIP1, LINC01485, ENSG00000205464, HFE, ENSG00000269787, LBX1, ENSG00000268400, AMMECR1L, DHX9, MPP3, TMED4, SHC4, AC022098.4,
IQCH, TRIP12, ENSG00000277830, LOC400622, LAMP3, MTRR, ZSWIM4, CCNJL, IL15RA, SLC1A5, CSNK1G2, ARIH2OS, ADPRS, SRMS, MTCH1, PRDM10-DT, FKBP10, ADCY3, CYBRD1, SF3B2, RNU6-92P, ENSG00000227195, H2AC11, RAMP2-AS1, RUFY2,
DHX38, COP1, AMIGO3, AL162724.1, MYBL2, TTLL12, GUCY1B1, ENSG00000230641, TGIF1, ENSG00000272933, ZNF747-DT, CCM2, ADORA2A, ERRFI1, BGLAP, MIR7155, SNX30-DT, ENSG00000229862, DLK2, KCNIP1, ADPGK, KNSTRN, PHLDA2, RIPK1, ENSG00000271192,
FBXO45, LMF1, ZDHHC4, NDUFV1-DT, SEMA4B, RFX4, DYRK1A, ENSG00000260927, AC005324.5, CPXM1, LPIN3, MTA3, CYP51A1-AS1, WWC2, APBB2, HOXA9, IGF2, ENSG00000206417, AC020659.2, AC100778.3, TEAD1, C12orf76, SEPHS1, LGR4, ENSG00000272752,
CEP70, CITED2, ANKRD52, MPZL2, AC254633.1, AC097724.1, FAM86HP, CARD19, EXOG, ENSG00000230955, KDM3A, NUP42, SRP9, RAB11A, PLXND1, AP2M1, GSTO2, NT5DC2, CYP2S1, RPS6, KLHL9, ZBTB16, SNORA48, MT-TL1, PEX13,
NOD2, POPDC3, FAM120B, TMEM91, ENSG00000225506, PRICKLE2, METTL17, LINC01962, JSRP1, KCNK12, TNFAIP8, SLC44A3-AS1, DDX42, HRH1, AL365356.4, NINJ1, HTT-AS, MOB3C, SNX10, LINC00466, MROH1, MFN2, CEP170B, ACY1, PUDP,
NUTM1, ATP5F1B, TMEM200B, GABBR1, NAA50P2, CYB5R3, IPO4, CCDC184, ITGA11, TLR4, CNIH3-AS2, NDUFA13, AC009309.1, SLC39A1, GPX7, SPAG1, KRT222, ILF2, UBE2D4, ENSG00000266013, LOC105369728, DDX47, CDCP1, BLVRA, CABCOCO1,
LOC105372710, CIMAP1C, SRD5A3-AS1, ULK3, SYNE3-AS1, SLC36A1, SINHCAF, ARPC4, ITGB8-AS1, NDUFV2-AS1, ARHGEF3, ENSG00000184523, TSPAN3, AL121906.1, SFMBT2, MAST4, CDKAL1, ZNF319, SMARCC1, SYNJ1, MIR3188, TRAPPC13, TMSB15B, MDFI, PJA1,
LPCAT4, MTARC1, REXO5, SULT1A1, MT-ND4L, VWA7, ENSG00000228956, KBTBD2, ENSG00000260249, MIDEAS, JMJD6, NUDT7, FHL1, RNF144B, LOC105377155, CPEB2, FLAD1, YBX3, PPP2R1B, YTHDF2, CPT2, PON2, DCAF1, NME7, LACC1,
METTL23, SLC6A12, ARID1B, UQCC6, LRRC4, ZDHHC7, LYAR, COG3, GAK, SNORD84, HSF2BP, FZD8, ENSG00000232098, HILPDA-AS1, HMGN3-AS1, ESR2, CCDC91, ABL1, PUSL1, GOLGA5, PKNOX1, EMID1, CHUK, CHKB-CPT1B, ATXN2-AS,
SDR16C5, DHFR, JTB-DT, STX18, RPP40, C6orf47, GSDMD, TLCD3A, ENSG00000279766, ENSG00000266955, GFAP, ZNF410, NAB1, LOC101928450, ENSG00000255292, KRT72, SRPX, ENSG00000215067, ADD1, SKA1, INSRR, AAK1, HTR7P1, EPRS1, BRAF,
TDP1, RXYLT1, H2AC8, LRRC8C, AP3M1, CNOT6, AK9, NDUFS7, TMEM214, PTP4A1, NKAIN4, MIR3199-2, TRADD, SDHD, CRYZL2P, RASAL2, TMEM68, ARMC1, TPBG, MAPK11, RNF182, USP24, UBXN6, ZNF160, WEE2-AS1,
KDM5C, ENSG00000267280, NAGS, UCHL5, ENSG00000279259, TIGD2, STPG1, CREBZF, ENSG00000273596, HAUS4, AC121757.1, NDEL1, POU3F1, USPL1, LRWD1, MRPL13, DDX11, ZNF669, YWHAB, TSPAN9, ATP6V1H, ETV7, ENSG00000228839, HMCN2, AL161937.1,
RNU6-1276P, ABHD3, PDK1, ZFTRAF1, IDUA, CLN8-AS1, SPAG5, NUDT17, SCO2, MACIR, ENSG00000279781, TMEM135, ENSG00000272772, AHCYL2, ADGRL2, EIF4E3, NR1H2, TRAIP, RN7SK, TAB2, COX10-DT, ANKRD36B, AFF1, KIAA1614, NPIPB2,
ENSG00000261485, ZNF8-DT, TAF15, POLDIP3, CSNK2A2, TMEM205, PPP2R2D, MIR4664, AMMECR1, PALB2, ENSG00000280177, CCDC40, DHX33, RPL18AP8, ENSG00000278986, AGPAT5, ANKRD42, TNK2, OGFOD3, FAM47E, NIP7, TESC, PPFIBP1, SGO2, ENSG00000272459,
HIPK1-AS1, GDF5, ZNF92, ALOX5, MSTO1, AC007922.1, APOBEC3D, AL355490.2, NEU3, ACOT13, TSKU-AS1, TNS3, TMEM17, LTA4H, SERP2, HAUS1, POLH, GPS1, PEPD, SNX19, STIMATE-MUSTN1, SMAD9, TAB3, MYL12B, SSX2IP,
PIP5K1C, ZSCAN12, MAX, TRIM35, CFAP52, ANXA4, AL390866.1, ENSG00000279422, ASIC1, ENSG00000271707, BARHL1, RNF113A, GLIPR1L1, VPS52, RUSC2, PNMA2, AL663074.1, ARID1A, FECH, ENSG00000228917, A1BG, SLC35F3, ENSG00000151327, ENSG00000239523, SNCAIP,
ENSG00000269800, FIP1L1, CIAPIN1, FTSJ3, FSTL5, TGFBRAP1, CD99L2, SMG7-AS1, AC092807.3, ZNF569, PAOX, NFIC, INTS7, SELENON, RAD21, RN7SL459P, TMEM158, ZHX1-C8orf76, ZNF74, RAB5C, RNASEK, TMEM127, EWSAT1, NTM, EARS2,
SMARCD2, SFSWAP, APOBEC3F, NDUFB5, PTRHD1, DDX60L, SCAP, TSPYL2, GRB10, CHCHD6, NABP1, ENSG00000263307, INCA1, SMNDC1, RPS20, RAB5B, KMT2B, RAMAC, STK32A, POLL, FTO, RAPGEF3, SSBP2, ITGB1, ENSG00000255992,
KRAS, AC246785.3, RPL30, NEBL, KCTD15, TICAM2, MIX23, ENSG00000196605, CENPA, SLCO5A1-AS1, PKD1, ZBTB41, MLNR, ZNF287, GPR180, ALPL, MTHFS, MICOS10-DT, ELMOD1, FOXK2, ADCY8, FUT4, PRXL2C, ENSG00000236021, AC112907.1,
SYP, SDF2, TSPAN4, SNORD2, NEK9, HDDC3, ENSG00000223475, ZNF343, MIGA2, EXD2, D2HGDH, YTHDF3, AL356859.1, USP25, PJA2, CSPG4, ACTN1-DT, ZNF559-ZNF177, AANAT, TBC1D31, PEX39, ENSG00000231441, JRKL, HOXA5, CCNB1IP1,
RASGRF1, URAHP, DNAAF19, CARMIL2, SELENOI, BAMBI, AC130343.2, OPA3, SMC2, PARAIL, GATC, ENSG00000280132, ESCO2, SELENOM, PROS1, SESN3, ENSG00000259577, LRRK2, POLG2, PSMF1, KRIT1, TMEM165, AP003419.2, NDUFAF6, RN7SL521P,
B3GNT5, GMCL1, PSMB7, APBB3, SEC24A, OSBPL8, CFAP43, LINC00629, IRF6, LGALS1, LUZP2, CTNNA1-AS1, ENSG00000281311, HOXC-AS1, ENSG00000280186, OSBPL1A, PDCD6, POLG, NUP35, GMEB2, OXA1L-DT, DLAT, ENSG00000229666, AC092611.2, SRD5A3,
LOC100996660, C8orf82, ZCCHC2, SDC1, ENO1, AL391262.1, AL627171.1, BCAP31, OTUD4, NELFE, PRKAB2, UQCRH, CLGN, EFS, LOC100996437, SYPL1, CFAP410, HACL2, COL6A4P1, ENSG00000280046, CRIM1, CIDEB, MYO1E, CIDEA, MEIS2,
DNAH7, HOOK3, AC004908.2, ENSG00000223804, ENSG00000267446, TMEM235, TCEAL4, SH2B2, PDGFA-DT, ENSG00000277553, LOC124904039, PPM1A, SAFB, AC024575.1, LRRC1, NCSTN, AP003068.1, JUNB, ZNF407-AS1, CDC25B, CUL7, KATNB1, PPP2R5A, ZNF627, SNX25P1,
ZNF526, AL139420.2, CXXC1, ADCK1, ALDOC, ATP9B, CD72, IL10RA, HIPK2, AMN, AC087289.5, DCAF6, NALCN, ENTPD4, EOLA2, AC016152.1, H1-9P, ZBTB26, ENSG00000231344, CMTR2, AL121820.2, LINC00958, RRM2B, TSPAN2, CTNNA1,
NUP153, LOC101929566, OSCP1, CCNP, REX1BD, ESRRA, SELENOH, FOXP1, HDHD3, GBX2, ZNF688, MKNK1, HES2, LONRF3, ACSL1, ENSG00000279198, MON1A, SLC48A1, ENPP3, BBLN, ENSG00000283618, AC025754.1, MIR137HG, RPL36AL, LGALS3,
CALM2, CRTAP, PRPSAP2, ACTN1, ENSG00000248660, FEM1B, BTBD7, ADAM12, EXOC3L1, CGN, DAPK1, BAALC, LRP1, AIF1L, C8orf34, CRYZ, PALM2AKAP2, DHRS4L2, CHRD, TM7SF2, PPP2CA, AC087280.2, ETNK1, RGMB-AS1, PHLPP2,
FLII, UIMC1, C20orf144, LOC105372143, IAH1, PIH1D2, ENSG00000255145, FAM229A, KLRG1, RASGRP1, SPEN, ENSG00000260159, LINC01778, BICD2, NMB, ANKRD33B, YIPF6, PATZ1, ADAMTS1, MIR762, BTF3, SLC31A1, ZEB2-AS1, RRM2, ENSG00000249116,
RUMY2, EBPL, SPATA17, EIF3F, AC011601.1, RPSA, GTF2A1-AS1, RSPO3, STK26, CUEDC2, FOS, AC067750.1, B3GALT4, ESR1, PPFIBP2, TTPAL, H2AZ2, LOC101927572, AL049597.2, BTBD6, FAM110A, TP73, MIR378D2HG, USP7-AS1, SSRP1,
HSPE1, TJP1, NKAIN2, DCTN2, RUVBL1-AS1, AL008635.1, MND1, ENSG00000227775, ENSG00000197536, XPC, AC137630.3, ALDH1L2, RNF220, ANKRD28, PRPF4, ARRDC1, TMEM121B, LOC124905176, SCAMP1, MAP1LC3B2, NFKBID, PNPLA3, WDPCP, NR2F2, ENSG00000283590,
ADGRB2, LRRC37A5P, CENPM, RFK, FER1L4, PRKDC, RPS6KB2, ENSG00000272192, GPD2, INHBA, MIR6781, CHN1, ENSG00000262099, DAP3, ENSG00000259251, DTX3L, POMP, NAIF1, ENSG00000274798, CHMP1B, AL138966.2, HEXD, WASF2, CENPL, AXDND1,
ZNF335, RAB6B, ROCK1, STUB1, SPRYD7, CCDC97, GASK1A, ACP1, DKK1, LINC02288, PIGQ, FAM171B, AC110769.2, DMRTA1, PTPDC1, SLC38A3, ENSG00000225774, TEFM, OTUD1, ENSG00000254610, APBA1, NT5C1B, EMC3, GLIS1, AL592166.1,
CAMSAP2, FGD6, TMED3, FBXL18, CDC42SE2, TAFA2, ZNF324B, CFAP61, ENSG00000228274, H4C1, RNASEH2C, RNASEH1-DT, ENSG00000254791, TPT1, ENSG00000267599, RAD50, UNC13B, ZFP36L1, AC018730.1, NAP1L2, FBXO22, ZNF792, AC116351.2, TLE7, DCK,
WDR24, AGO2, FAM111B, ASB8, SGSM3, PCDHGA1, STMN3, TSC1, NOSIP, TELO2, TFAP2A, TIMM17A, ANK1, ATOH8, NOS1AP, SYNPO, MAFK, ENSG00000255835, DUSP8, LIN52, NFE2L1, ELAVL1, C19orf25, ENSG00000248160, VENTX,
MYCNOS, HDGF, CAMSAP1, TSN, NCDN, ENSG00000278922, TUBGCP4, LGALS8, PCGF5, ENSG00000254027, ARGLU1, GRB7, PLCD1, PLXNC1, ACSL6, FA2H, ZNF587B, ELK3, ENSG00000225850, SCCPDH, LINC03009, CHMP3, C2orf42, DNAJA2-DT, ENSG00000203706,
PHB2, FTCD, MCCC1, SLC25A22, ECT2, BBIP1, SMPD3, AP005264.1, POM121, RPL22L1, BDNF-AS, TANGO2, ATP6V0A1, ALKBH7, C6orf141, FZD9, TMEM216, KIAA0930, ENSG00000253563, INPP4B, TMEM237, STOML1, ZNF420, LGMN, GFRA1,
ENSG00000234494, IFT122, IGHMBP2, ENSG00000257921, INSYN2A, SUCLG2, UHMK1, KANK3, DOLK, FAXC, G0S2, ANKRD50, HASPIN, FAM228B, ENSG00000240790, DCUN1D4, ACTB, EEF2K, ENSG00000274310, AL450344.3, ENSG00000264545, CLSTN2, DMTF1, TAOK2, ZFAND1,
MIR4757, ARHGAP5, TMEM147-AS1, QKI, IGFBP5, NUDT4, NINL, AC051619.7, SLFN12L, AC112220.2, DUSP16, ZNF341-AS1, PPP2R5C, SMIM1, PIGC, IPO11, LSM6, SEC61B, TMEFF2, MAPK14, ANXA5, SEC14L2, SMARCD1, SNORD13, POGLUT3,
TNFRSF11B, ENSG00000228432, PSENEN, ZBTB44-DT, C15orf62, AGTR1, ENSG00000270024, CWC27, METTL5, ADSL, PWWP3A, LOC115308161, GJC1, SDR42E1, FAT4, LOC105371062, PTHLH, CFAP298-TCP10L, DNAJC7, ACLY, DDX54, ZER1, FAM117A, ZFP69, WNT10A,
RBM15-AS1, MOV10, BRD8, PTGIS, LARP1, AC022613.2, ANK2, GPC5, APLP1, NEMP2-DT, JADE1, PHETA1, NPY1R, HMGB3P22, PDE11A, ADGRA3, CROT, SRSF8, MAP3K4, SLC37A1, ENSG00000260669, ENSG00000229559, EVA1B, SEL1L2, MCAT,
PGAP3, ARHGAP29-AS1, MTCL1, CDC6, PWWP2A, TCF7, UBFD1, LRR1, PEX19, BCOR, TAF12, RNF41, AL162171.1, ENSG00000280440, ZNF37A, CDHR3, WDR36, ENSG00000232202, RAD17, TMEM143, ENY2, COMMD9, ENSG00000224318, PLD2, ZNF583,
SH2D3A, IQCH-AS1, TMEM232, BCDIN3D-AS1, HBP1, PNRC1, ENSG00000237669, ENSG00000215464, SNHG25, BTF3L4, NPM2, CEP250, TRIM25, RBAK-RBAKDN, JAGN1, ENSG00000230492, ARHGAP18, FPGS, NOL4, RPS26, HIKESHI, HPS6, LINC00163, WDR91, PNN,
HAX1, SKIC8, LOC124900275, AC121761.2, ENSG00000203321, PCDHGC5, ENSG00000166848, POLR3G, ABCA5, POLI, STAG3L5P, ZNF692-DT, HINFP, SNHG5, YTHDC1, RNF13, NAT10, ORMDL2, LINC00327, PER1, HSPG2, ENSG00000163602, ENSG00000258457, ATP2B1, ENSG00000249738,
AP001267.1, PPP1R14B-AS1, MYL12A, REPIN1, NFATC4, ECD, DENND5B-AS1, MAML3, CSNK1D, NOL12, IRF8, DHX36, ENSG00000247317, ZNF551, LIX1L, RAP2C, TMEM255A, DNAH10, REXO4, SAYSD1, C15orf61, PUM2, SLC9B2, TOMM6, TACC2,
PDPN, INTS14, SCAND3, TRNP1, NFKBIZ, RPL35A, AC093512.1, AL669970.2, MPRIP, AC103952.1, PCSK5, FOXB2, TMEM80, CLU, CETN3-AS1, NOAZFP, DOCK7, SLCO4C1, AGO1, MIR4289, PNMA8A, GIN1, AP001178.1, EPB41L3, ARSA,
ENSG00000251015, MTMR10, SELENOK, GASK1B, GTF2IRD1P1, TCF7L1, PCDHAC1, DNAJC21, CCBE1, PLEKHA7, CENPW, SLC30A2, CBX4, ANKRD39, AL158211.3, AK2, GNB5, CT75, TXNRD1, KRT10-AS1, GRHPR, AP5B1, UTP6, ENSG00000273734, DONSON,
ENSG00000249572, ENSG00000133961, AC138932.2, SVIL-AS1, FLNC-AS1, MYB, RNF207, PTGER4, TMUB1, ACTR3-AS1, GPR37L1, ATP6V0C, PDIK1L, CCDC88C, AL592494.2, POLD4, AMH, HYI-AS1, RPSAP31, SLC7A6OS, BAG5, AC013565.3, DHRS11, CCNG1, JPH1,
SLC39A7, CLMB, SEMA5B, POMK, ANKRD40, C1QL1, RNF24, WHSC1L2P, NOL3, BAZ1A, ZNF230-DT, NCKAP5L, ENSG00000119812, CCNY, PHPT1, CHMP2B, PIK3CA-DT, EN1, MEGF6, SLC25A39, ZNF200, PHTF2, SUGT1P4-STRA6LP, TTC39C, GOT1-DT,
LOC101926948, CAPN12, SORL1, AL359258.2, ENSG00000258691, GXYLT2, PVT1, TMEM106A, CWC25, ITPRID2, CNGA4, ARHGAP27, VASH1, EDF1, DPAGT1, FARP1, LSG1, SLC25A36, ENSG00000227953, AC008764.6, AKNAD1, NUP93, SST, GOLGA4-AS1, EMB,
TMEM184B, MIR1538, RPL23AP5, FUZ, ENSG00000231802, TRIL, MT-ND4, AC025766.1, ASCC2, TMEM33, TUBB2B, ANLN, ZC3HC1, ZNF12, ABL2, ECH1, CASP6, FAM169BP, RNU4ATAC, FZD7, CCNL2, ROBO1, DNAJC13, MIR638, DENR,
MTRFR, CEBPB-AS1, SOX18, MOSPD2, RAB8B, TMEM11-DT, PIK3IP1, LARP1B, MIR618, PTOV1-AS1, CERK, WDR59, VKORC1, LBH, RAB12, LINC00886, HTR2A, LINC02987, ETS1, USP38, LRRC63, ERCC8, TRAPPC4, CPSF3, AC010913.1,
PLCG1, SLC12A2, POLD3, VPS37C, TPCN2, GGACT, IFITM5, TOR1B, RPRD1A, LINC01635, EPB41L4B, ENTR1, ANXA2R, AC025262.1, GALNT6, ENSG00000230138, LSP1, RDH5, INTU, RBBP8, ENSG00000263370, MIR4281, TTC31, FAM153CP, AC008443.4,
NCAPH, ENSG00000230718, GSAP, MSMP, ILF3-DT, CDK18, ANKRD55-AS1, CYFIP1, FBXO38, RPN1, GRHL1, AC080013.5, ENSG00000253917, FHL2, ME1, SLC35C1, MIR152, TP53INP1, LINC00877, AC064807.3, PSMG1, FOXJ3, SH3TC2-DT, CBR3-AS1, CENPE,
PMF1-BGLAP, CHAC1, LINC02843, IFNAR1, LRRFIP1, CRYZL1, ATP6V1C2, ENSG00000232912, FAM199X, PIM3, SLC25A21, ABCB10, CLVS2, CELF1, PDIA3, NMNAT2, MLLT3, CACNA2D1, SLC41A3-AS1, LOC124901355, UTRN, CDHR2, TTC7A, ZSWIM5, OSBPL3,
ENSG00000232104, MAP3K7, FAN1, MIDN, MTAP, ARID5B, ITGB2, BCL10, RAD23B, FOXD3-AS1, ENSG00000278050, PAQR9-AS1, UTP3, THAP2, MBP, ZNF652-AS1, HOXC9, SAMD3, MAST2, TAB1, GNB2, ENSG00000218986, PTK6, AGPAT1, ZNF263,
CSRP1-AS1, GRSF1, HILPDA, NFKB1, SPSB1, NTHL1, PKN1, OSBPL10, IL12B, RNASEH1, SKP2, ENSG00000254010, AL033528.2, ENO4, EEF1A2, PANK3, COG8, SLC2A6, THRAP3, PYGO1, AC133550.3, RPS9, CPEB2-DT, AL136982.7, ALKBH1,
ENSG00000196096, SETMAR, JAZF1, REEP2, GALNT10, H2BC9, APBA3, ENSG00000258790, SMIM12, SLC6A17, MCMBP, AZIN1, TYW3, ZNF337, MAPK4, SLC8B1, HAR1B, KLHL12, ANKRD7, CENPB, PDCD5, ENSG00000204060, OGT, ELMO2, HSD11B2,
SIPA1L3, SPDL1, TRIM65, PPOX, KIF22, ZRSR2, SDAD1, AL136309.4, GK5, FAM76A, ENSG00000279631, INF2, SRRM4, DPY19L4, GPRIN2, PCSK7, ENSG00000273217, DISP3, KIF9, OSGIN2, DCLRE1A, SAAL1, PCK1, TEX30, MT-TY,
ENSG00000271991, YWHAZ, SGIP1, TSR1, CNST, DSTYK, KBTBD11-OT1, KCNIP2-AS1, ELK1, FAM120C, STX16-NPEPL1, DENND4B, LHFPL2, RPS23, MKI67, ELOVL7, RN7SL14P, SNORD15A, SETD3, SYCP2, PIGA, COL6A1, HSD17B12, SYNGR4, ANKRD36C,
LYPLAL1-DT, DNAH2, ZZEF1, COPS8, NCAM1, SPINT2, TMEM220, DNAL4, BET1, MUTYH, ENSG00000253552, KDM6A, MIR3622B, CCDC102B, WSB2, TEDC1, ENSG00000283430, CASTOR3P, C2-AS1, CENPX, MCOLN3, PFKFB3-AS1, H2BC21, CYGB, ENSG00000272657,
ENSG00000272273, ARRDC3, UNC5D, MIR6863, CDK5RAP1, TPMT, AC100793.2, PRLR, MACO1, SLC35E4, COQ8A, RAD9A, LOC101929657, PNMA3, GEM, CALM3, BCL2L11, TP53I3, AC211476.2, SVIL, FBXL7, CDC20-DT, TARS2, H2BC4, ADCY7,
PSTK, ENSG00000253618, SMCHD1, ENSG00000256007, SLC7A2, MT-ND1, SLC25A40, AL139384.2, SNCB, SPCS2, H2BC17, NMNAT1, TSHZ3, RIPOR1, DNAJA1, ENSG00000272692, AP004609.3, SCN8A, HK2, B3GALT9, HAGH, CUL5, SRP54, CFAP96, ENSG00000242337,
FBXL13, ERBIN, USP30, FAM78B, MIR3678, ENSG00000253445, MAN1B1, MT-CO2, PLAG1, MIB1, MTARC2, EEF1B2, MBTPS1, ST13, RNF225, AC008063.2, ENSG00000144455, LINC01359, SLC4A8-AS1, AC011337.1, SHISA2, AC005225.2, RFFL, TMEM263-DT, ENSG00000268173,
FH, KPNA5, KCTD13, FANCD2, PCOLCE-AS1, RNASET2, KLHL20, ENSG00000263709, ORMDL3, PRKD3, RFT1, FEZF1-AS1, GPR26, TIMM50, ENSG00000226944, ROBO3, PUS7L, SLC37A2, UBL4A, WDHD1, HNRNPD, AC004584.3, SV2B, PRCP, PLCD3,
EPHB2, ZNF10, CEBPZ, EME1, HTT, RPL36, ZNF592, MIR4497, RAB3GAP2, SPATS1, NUF2, CIMAP1B, REPS2, HOXB8, ASB13, ENSG00000268061, AGK, PPARA, SCAND3-AS1, RPL37A-DT, SIRT6, ZKSCAN7, MBOAT1, VSTM2B, COA1,
CARD14, NAE1, MTCL2, PLCB4, FNDC1-AS1, GTF2H5, ALKAL1, ANKRD54, ZBED3-AS1, CTDSPL2, NFE2L3, ABHD14B, EOLA2-DT, FGFR4, ENSG00000266904, FAM43A, C1orf122, ZNF426, ENSG00000253553, ZNF830, ARHGAP23, IL7, AC107373.2, ARPC5L, VWCE,
SLC35D2, SETDB1, FRMPD1, LRCH4, SQSTM1, KPNA3, PODXL2, UTP23, ENSG00000242759, LINC01465, AC007405.3, MTOR, AC008687.3, TMEM219, TBXAS1, MIRLET7I, BRME1, ENSG00000275372, SLMAP, RSAD2, ENSG00000233547, PRKAA2, SMTN, PPP1R42, GULP1,
SLC35E1, DUSP22, AGAP2, LINC01750, KRT8P12, GNS, RALY, SPIRE2, ZNF354A, CPEB1, CDYL, BMP4, CHAMP1, LEKR1, ANKMY2, AC115102.1, TSPAN31, FGD2, SLC20A2, TMUB2, ALOX12B, AC012150.1, CCDC88B, ELOF1, C9orf163,
ZNF8, CARS1, PTCH2, PIAS4, TMEM38A, ENSG00000259424, CLEC2D, CCDC169, ST7-AS1, ZFYVE21, AC012313.9, ETF1, PHC2, ENOSF1, RIOK3, RPL39L, ENSG00000277572, CDV3, PEMT, SDF4, AL020997.2, ATP6V1F, LINC01431, ENSG00000267278, FBXO31,
ACTR8, CHST3, SFI1, AL021878.2, AC102945.1, PCNP, NT5DC3, MISP3, PRDM4, ENSG00000239911, RPL8, RLIMP3, CORO1A, ENTPD1-AS1, ENSG00000253695, DNM1L, LOC105369147, RGMA, SCAANT1, TMOD2, ACTMAP, NIFK-AS1, ENSG00000254854, TOP6BL, TBPL1,
CTSV, TRPM4, ERCC4, ZCWPW1, FCSK, AC079305.3, CPN2, LRP10, ADGRF3, IER3, THADA, RAB11FIP2, ENSG00000283224, AC068025.1, DNAJB11, TFAP2E, PRCD, SLC17A2, CRLS1, ARHGEF37, SUGT1P1, ZNF7, TXLNG, FAM174B, TMEM168,
ASB1, CYTH3, LMBR1, AP4B1, OXNAD1, BAZ2A, SS18L2, AC006450.2, MRPL43, PPP2R3B, NOXO1, AC002310.2, NUDCD1, COBLL1, ZNF621, TUBA1A, ZNF510, JMJD7-PLA2G4B, RAD54B, FXN, ENSG00000259826, ZNF579, NPM3, UGDH-AS1, CAPN1,
SDK1, SLC33A2, AC008875.1, ZNF606-AS1, SFXN3, GSX1, EPB41L1, ENSG00000255166, MIS18BP1, CLTC, AP003900.1, TRAF6, SACM1L, G2E3, EIF2B2, SMIM22, ENSG00000264148, KCNK13, EIF3G, MAP6D1, AL138995.1, PTPRM, TTC12-DT, AC103724.3, NRP1,
SDC4, PFKM, MINPP1, ZNF462, HMG20B, FAM193B, ENSG00000259132
